Organism: Homo sapiens
Source: ChEA3 tissue library, ovary
Content: genes co-expressed with the factor in samples of this tissue

Co-expressed genes (300):
HGF, RP11-776K3.1, LHX8, ARMC9, SYPL2, AC055876.1, RP11-578F21.10, SGCZ, TBX2, SATB1, SIX1, MMRN1, LBX1, MAB21L2, CDC42EP5, SOCS2, RBM17P4, DLX1, RP11-666A1.4, CALHM4, HOXB9, TYRP1, TEX15, RIPPLY2, RP11-12A20.12,
DLX2, DDX43P3, TRBV26OR9-2, BAHCC1, PLPPR3, AC104451.2, CTD-2160D9.1, RP11-323I15.3, HMGB3P18, MSX2P1, VMO1, PRSS3P4, AP000648.6, RP11-485O14.1, PAX9, CXXC4, CDC50B, PLPP7, PGPEP1L, AC092013.1, ANO3, CXADRP3, CFH, RP11-206L10.17, PWWP2AP1,
CPT1C, LTBP4, AC006026.9, GNG8, BAGE5, PCOLCE, TWIST1, RP11-846F4.11, PPP1R9B, ARF4P4, MAPK12, HOXC6, FERMT2, JAM3, UBTFL10, GLI1, KAZALD1, RP11-589M4.4, TBX1, MEIOB, SPRY2, PRRT2, HTR2B, NES, CBX8,
PTCH1, PLA2G3, CALML6, NAP1L3, FZD8, RP11-746M1.2, HOXC10, RNASEH1P1, DPPA3P3, DDR2, RBM17P1, CTC-260E6.2, GJA1, RP11-669B18.1, IGF2BP1, RPS26P4, HOXB5, RP11-459D22.1, SERPINF1, CCDC8, RP11-746P2.5, ATP8B2, GOLGA8M, COLGALT2, FOXN4,
ABCA7, EVA1B, RP11-810K23.10, CCND2, MEF2B, LONP1, AC136616.1, CBX6, TTLL3, FGF21, CTC-338M12.13, RNF207, RP11-17M15.2, LOC102724560, NF1P8, TNK2, MSRB3, HDAC10, CTD-2126E3.5, RP11-494O16.3, HTR1F, SELENON, SHC1, SOX8, NCAM2,
HOXB6, FHL3, ACAP3, RSAD1, RP11-763B22.11, LTK, CH17-248H7.2, RP11-746P2.3, AC010091.1, ZCCHC3, PLCXD1, NOS3, EPOP, TBCD, RP11-810K23.9, CBX4, RBPMS2, FKBP10, ITPKA, CNNM1, ANKRD34A, CIMAP1D, SLC38A10, UTF1, NID1,
ARHGEF11, CCR1, TBX10, RP11-1134I14.4, STARD4, AC243734.1, MAN2C1, PBX3, PRSS16, PCK2, SSBP4, MREGP1, DIRAS1, SLC5A6, HOXB8, LENG8, FBP2, AC009477.7, PABPC1L, ISL1, TOMM20P4, CTIF, EME2, HOXC8, RPS4XP3,
LIPG, NME4, RDH10, SREBF1, MED15P4, RP11-328P23.2, FOXO1B, UNC93B2, ITPRIPL1, UBE2Q2P11, RCOR2, OR4K7P, FBXO31, MAB21L1, FASN, TOR3A, ARHGDIA, NAB2, COX7BP1, TERF1P2, SHISAL2B, ID3, RHBDF1, CRACR2B, CYSLTR2,
HNRNPA0, NCDN, EP400, SEPTIN14P8, KREMEN2, FGFBP3, MTND4P24, SLC45A1, PTH2, TAF1C, DUX4L37, SLC6A10P, ZSWIM8, KB-1269D1.8, LINC00265-3P, SUN3, LIN28B, ATP5MC2P3, SNRNP70, ARHGEF40, UBTF, C2CD4C, TMEM259, PFAS, ISL2,
CROCC, SLIT2, ADGRA2, NUTF2P6, TRABD, TSPYL2, HSD17B14, ABCA2, RERGL, SLC29A2, APLP1, GGA1, RP11-834C11.12, TESK1, SBF1, NEURL4, TMEM278, RP11-1252D15.1, DKKL1, MYL9, PWP2, STK40, SARM1, LRP5, SRRT,
LA16C-2F2.5, RBPMS, RSU1, PNKP, MAP2K6, RAI1, ISYNA1, SNX18P5, EWSR1, KB-1125A3.10, SV2A, CFAP100, ANKRD11, ROGDI, SAPCD2, LRRC24, CTDSP2, LRWD1, FBXL14, ZDHHC20P1, ADAM11, CIB2, GSTM3P1, DDX39B, AMPD2,
RP11-348H3.4, SMARCE1P7, PEBP1P1, ARMCX2, PRSS51, ACBD6, MRTFA, PLEKHH3, TYMP, TDRD3, HECTD3, MEF2D, SLC22A17, ATF5, HES6, HNRNPA1P31, BRINP3, RP11-157L3.6, RP11-435I10.5, ACOT2, PUS1, THOP1, FGD1, NFIC, GFY

Transcription factor: NR2F1 (nuclear receptor subfamily 2 group F member 1)
